Organism: Homo sapiens
Source: Probes & Drugs

Targets (4):
- HPGD (15-hydroxyprostaglandin dehydrogenase): biochemical pActivity 4.8
- MAPT (microtubule associated protein tau): biochemical pActivity 4.85
- SKA: biochemical pActivity 5.78
- LMNA (lamin A/C): biochemical pActivity 4.5

Compound: PD228264
